GO term: cellobiose glucosidase activity
Species: Rattus norvegicus
Database: Gene Ontology annotations
Description: Catalysis of the reaction: D-cellobiose + H2O = 2 D-glucose.
Identifier: GO:0080079
Synonyms: cellobiose glucohydrolase activity; D-cellobiose glucosidase activity
Parent terms: is a beta-glucosidase activity
Aspect: molecular function
Evidence codes: EXP inferred from experiment; IEA electronic annotation; ISO sequence orthology

Genes annotated directly (1):
- Lct (lactase): enables, EXP PMID:4752949; IEA; ISO
